# galactosyltransferase activity

Organism: Homo sapiens
Source: Harmonizome dataset GO Molecular Function Annotations 2015
Set type: molecular function

Catalysis of the transfer of a galactosyl group to an acceptor molecule, typically another carbohydrate or a lipid. (Gene Ontology, GO_0008378)

Genes (33):
B4GALT1 B4GALT4 B3GALT5 A4GALT B3GNT6 B3GALNT2 B4GALT2 B3GALT6 PLOD3 COLGALT1 B3GNT3 B3GALT2 A3GALT2 B3GALT4 COLGALT2 C1GALT1 LALBA B4GALT7 B4GALT6 B4GALT3 B3GALNT1 UGT8 B3GNT7 B4GALT5 B3GNT2
B3GNT9 ABO B3GNT8 B3GNT4 WDFY3 B3GALT1 B3GAT1 B3GNT5

Link: http://amigo.geneontology.org/amigo/term/GO:0008378
